'de novo' post-translational protein folding
Bos taurus, Gene Ontology annotations

The process of assisting in the correct noncovalent folding of newly formed polypeptides or folding intermediates of polypeptides that have exited the ribosome and/or have been stabilized and transferred by other chaperone proteins. This process could involve several cycles of ATP hydrolysis.

Identifier: GO:0051084
Synonyms: 'de novo' posttranslational protein folding
Parent terms: is a 'de novo' protein folding
Aspect: biological process
Evidence codes: IEA electronic annotation; ISS sequence or structural similarity

Genes annotated directly (2):
- ENTPD5 (ectonucleoside triphosphate diphosphohydrolase 5 (inactive)): acts upstream of positive effect, ISS
- SELENOF (selenoprotein F): involved in, IEA
